# Methadyl Acetate Action Pathway

Organism: Homo sapiens
Source: PathWhiz, Enrichment Map gene sets

Genes (30):
ATP1A3, SLC6A2, GRIN2A, SCN1B, CACNA1A, OPRM1, PCSK2, CHRNB2, POMC, KCNIP2, SLC6A3, ATP1A1, ATP1B4, CACNB1, ATP1A2, CACNA2D2, SLC6A4, SCN10A, KCND2, HTR1A, ATP1A4, CHRNA4, GRIN3A, DRD1, ATP1B1,
FXYD2, ATP1B2, ADRA1A, ATP1B3, GRIN1

Identifier: PW000655
